ITK (IL2 inducible T cell kinase)
Homo sapiens, KEA3, ARCHS4.coexp library

Content: genes co-expressed with the kinase across public RNA-seq samples

Co-expressed genes (300):
ACAP1, ADCY7, ADGRE5, AKNA, ANKRD44, APBB1IP, APOL3, APOL6, ARHGAP15, ARHGAP25, ARHGAP30, ARHGAP4, ARHGAP45, ARHGAP9, ARHGDIB, ARHGEF1, ARHGEF3, ARID5A, ARRDC2, ATM, ATP8B2, B2M, BATF, BCL11B, BICDL1,
BTG1, BTN3A1, BTN3A3, CAMK4, CARD11, CARD8, CARMIL2, CASP8, CCDC69, CCDC88B, CCDC88C, CCND3, CCR12P, CCR4, CCR7, CD2, CD247, CD27, CD28, CD37, CD3D, CD3E, CD3G, CD4, CD48,
CD5, CD52, CD53, CD6, CD7, CD8A, CD8B, CD96, CDC14A, CDC42SE1, CDC42SE2, CDKN1B, CISH, CLEC2B, CLEC2D, CNOT6L, CORO1A, CRLF3, CRTC3, CTLA4, CXCR3, CXCR4, CYFIP2, CYLD, CYTH1,
CYTIP, DEF6, DENND1C, DENND2D, DGKA, DOCK10, DOCK11, DOCK2, DOCK8, DOK2, E2F3P1, EEIG1, ELF1, EMB, ERAP2, ERN1, ETS1, EVI2A, EVI2B, EVL, FAM107B, FAM78A, FBXO42, FCMR, FGD3,
FLI1, FLT3LG, FMNL1, FNBP1, FOXP3, FYB1, FYN, GBP2, GBP4, GBP5, GIMAP1, GIMAP1-GIMAP5, GIMAP2, GIMAP4, GIMAP5, GIMAP6, GIMAP7, GIMAP8, GMFG, GPR171, GPR174, GPRIN3, GPSM3, GRAP, GVINP1,
GZMM, HAPLN3, HCLS1, HELB, HLA-A, HLA-B, HLA-E, ICAM2, ICOS, IKZF1, IL10RA, IL12RB1, IL16, IL27RA, IL2RA, IL2RB, IL2RG, IL32, IL4R, IL7R, IPCEF1, IRF1, ITGA4, ITGAL, ITPKB,
JADE2, JAK3, JAML, KCNA3, KLF13, KLF2, KLRD1, LAT, LBH, LCK, LCP1, LCP2, LEF1, LEPROTL1, LIMD2, LPXN, LSP1, LY9, MAP4K1, MAT2B, MBNL1, MFNG, MGAT4A, MLLT6, MSL3,
MYO1G, NECAP2, NFATC2, NLRC3, NLRC5, NLRP1, NOP53, OXNAD1, P2RY10, P2RY8, PAG1, PARP8, PASK, PBXIP1, PCED1B, PDE3B, PGGHG, PIK3CD, PIK3IP1, PIM2, PPP1R16B, PRF1, PRKCH, PRKCQ, PSD4,
PSMB8, PSMB9, PSME1, PSTPIP1, PTPN7, PTPRC, PTPRCAP, RAB27A, RAB43, RAB8B, RAC2, RAPGEF6, RASA2, RASA3, RASAL3, RASGRP1, RASGRP2, RASSF5, RBL2, RCAN3, RCSD1, RESF1, RHOH, RIPOR2, RNF125,
RNF166, RORA, S1PR1, S1PR4, SARAF, SASH3, SATB1, SCML4, SELL, SELPLG, SEMA4D, SEPTIN1, SEPTIN6, SH2D1A, SH2D2A, SIGIRR, SKAP1, SLA, SLA2, SLAMF6, SLFN12L, SLFN5, SMAP2, SMCHD1, SNRK,
SP110, SP140, SPATA13, SPOCK2, STAT5A, STAT5B, STK10, STK17B, STK4, SUN2, TAGAP, TAP1, TBC1D10C, TC2N, TCAF2, TCAF2P1, TCF7, TESPA1, THEMIS, TIGIT, TMC6, TMC8, TMEM204, TMEM63A, TNFAIP3,
TNFAIP8, TNFRSF4, TPT1, TRABD2A, TRAC, TRAF3IP3, TRANK1, TRAT1, TRAV12-3, TRAV13-1, TRBC1, TRBC2, TRBV30, TRBV5-1, TRBV6-5, TRDV1, TRIM22, TRPV2, TXNIP, UBASH3A, WIPF1, ZAP70, ZC3H12D, ZNF101, ZNF831
